Set: PIP2(18:3(6Z,9Z,12Z)/18:1(9Z))
Species: Homo sapiens
Database: Harmonizome dataset HMDB Metabolites of Enzymes
Link: http://www.hmdb.ca/metabolites/HMDB10110
Set type: metabolite
Association: protein-metabolite associations by manual literature curation
Measurement: association by literature curation

Genes (80):
ACAP1 ASAP1 ATP10A ATP10B ATP10D ATP11A ATP11B ATP11C ATP8A1 ATP8A2 ATP8B1 ATP8B2 ATP8B3 ATP8B4 ATP9A CAVIN2 INPP5D INPPL1 PIGA PIGB PIGC PIGF PIGG PIGH PIGL
PIGM PIGN PIGO PIGQ PIGS PIGT PIGU PIGV PIGW PIGX PIGY PIGZ PIK3C3 PIK3CA PIK3CB PIK3CD PIK3CG PIP4P1 PIP4P2 PISD PITPNA PITPNB PITPNC1 PITPNM1 PITPNM2
PITPNM3 PLA1A PLCB1 PLCB2 PLCB3 PLCB4 PLCD1 PLCD3 PLCD4 PLCE1 PLCG1 PLCG2 PLCH1 PLCH2 PLCXD1 PLCXD2 PLCXD3 PLCZ1 PLEKHA8 PLSCR1 PLSCR2 PLSCR3 PLSCR4 PLSCR5 PLTP
PREX1 PTDSS1 PTDSS2 PTEN TPTE2
